ITGA4 messenger RNA (ITGA4 mRNA)
Therapeutic Target Database, clinical trial target

Gene: ITGA4
Synonyms: VLA4 subunit alpha (mRNA); VLA-4 subunit alpha (mRNA); Integrin alphaIV (mRNA); Integrin alpha4 (mRNA); Integrin alpha-IV (mRNA); Integrin alpha-4 (mRNA); CD49d (mRNA); CD49 antigenlike family member D (mRNA); CD49 antigen-like family member D (mRNA)
Class: mRNA target
Function: Integrins alpha-4/beta-1 (VLA-4) and alpha-4/beta-7 are receptors for fibronectin. They recognize one or more domains within the alternatively spliced CS-1 and CS-5 regions of fibronectin. They are also receptors for VCAM1. Integrin alpha-4/beta-1 recognizes the sequence Q-I-D-S in VCAM1. Integrin alpha-4/beta-7 is also a receptor for MADCAM1. It recognizes the sequence L-D-T in MADCAM1. On activated endothelial cells integrin VLA-4 triggers homotypic aggregation for most VLA-4-positive leukocyte cell lines. It may also participate in cytolytic T-cell interactions with target cells. ITGA4:ITGB1 binds to fractalkine (CX3CL1) and may act as its coreceptor in CX3CR1-dependent fractalkine signaling. ITGA4:ITGB1 binds to PLA2G2A via a site (site 2) which is distinct from the classical ligand-binding site (site 1) and this induces integrin conformational changes and enhanced ligand binding to site 1.

Drugs by highest clinical status
Phase 2: ATL1102 (modulator)
Investigative: ISIS 24477; ISIS 24448; ISIS 24453; ISIS 24475; ISIS 24454; MK-0668 (inhibitor)
